# positive regulation of fibroblast proliferation

Organism: Homo sapiens
Source: Gene Ontology annotations
Aspect: biological process
Evidence codes: IDA direct assay; IEA electronic annotation; IMP mutant phenotype; ISS sequence or structural similarity; NAS non-traceable author statement

Any process that activates or increases the frequency, rate or extent of multiplication or reproduction of fibroblast cells.

Genes annotated directly (30):
- HTN3 (histatin 3): involved in, IMP PMID:26775844
- AQP1 (aquaporin 1 (Colton blood group)): involved in, IDA PMID:16565507
- GAS6 (growth arrest specific 6): acts upstream of or within, IDA PMID:15184064 | involved in, IDA PMID:7854420
- DHX9 (DExH-box helicase 9): involved in, IMP PMID:24990949
- FBLN1 (fibulin 1): involved in, IDA (part of lung) PMID:25834989
- DDR2 (discoidin domain receptor tyrosine kinase 2): involved in, ISS; IEA
- WNT5A (Wnt family member 5A): involved in, IDA PMID:19251946
- PDGFA (platelet derived growth factor subunit A): involved in, IDA PMID:10806482; IDA PMID:2439522
- WNT1 (Wnt family member 1): involved in, IMP PMID:19734317
- PDGFC (platelet derived growth factor C): involved in, IDA PMID:10806482
- WNT2 (Wnt family member 2): involved in, IMP PMID:19734317
- E2F1 (E2F transcription factor 1): involved in, IMP PMID:20224733
- BMI1 (BMI1 proto-oncogene, polycomb ring finger): involved in, IMP PMID:17420273
- CD74 (CD74 molecule): involved in, IMP PMID:12782713
- CDK6 (cyclin dependent kinase 6): involved in, IMP PMID:17420273; IEA
- IGF1 (insulin like growth factor 1): involved in, IDA PMID:7188854
- MIR17 (microRNA 17): involved in, ISS (occurs in fibroblast of cardiac tissue)
- PDGFRA (platelet derived growth factor receptor alpha): involved in, IDA PMID:10806482
- MIF (macrophage migration inhibitory factor): involved in, IDA PMID:12782713; IEA
- PDGFB (platelet derived growth factor subunit B): involved in, IDA PMID:10644978; IDA PMID:17324121; IDA PMID:2439522
- S100A6 (S100 calcium binding protein A6): involved in, NAS PMID:12577318
- CDK4 (cyclin dependent kinase 4): involved in, IMP PMID:17420273; IEA
- PLA2G1B (phospholipase A2 group IB): involved in, IDA PMID:1918029
- SPHK1 (sphingosine kinase 1): acts upstream of or within, IDA PMID:15623571
- EREG (epiregulin): involved in, IDA PMID:12702554
- MYC (MYC proto-oncogene, bHLH transcription factor): involved in, IMP PMID:15674325; IDA PMID:18987311; IDA PMID:9924025
- FN1 (fibronectin 1): involved in, IDA (part of lung) PMID:25834989
- CDKN1A (cyclin dependent kinase inhibitor 1A): involved in, IMP PMID:17420273
- LIG4 (DNA ligase 4): involved in, ISS
- AGT (angiotensinogen): involved in, ISS

Genes annotated directly: involved in, IEA (8):
ABL1, BTC, CCNA2, CDC6, EGFR, PDGFD, PML, SIRT6

Complexes and other annotated entities (1):
- hsa-miR-155-5p: acts upstream of, ISS (part of response to transforming growth factor beta; results in division of fibroblast of cardiac tissue)

Further genes annotated to more specific terms (2):
- IL13 (interleukin 13)
- MYB (MYB proto-oncogene, transcription factor)

Identifier: GO:0048146
Synonyms: up regulation of fibroblast proliferation; up-regulation of fibroblast proliferation; upregulation of fibroblast proliferation
Parent terms: is a positive regulation of cell population proliferation; is a regulation of fibroblast proliferation
Regulates: positively regulates fibroblast proliferation
Child terms with annotated genes: positive regulation of hepatic stellate cell proliferation (2); positive regulation of pancreatic stellate cell proliferation (1)
